# Spontaneous Abortions

Organism: Homo sapiens
Source: Rat Genome Database disease ontology annotations
Evidence codes: EXP inferred from experiment; IAGP association of genotype and phenotype; IEP expression pattern; ISO sequence orthology

Expulsion of the product of FERTILIZATION before completing the term of GESTATION and without deliberate interference.

Genes annotated directly (124):
- ACE2 (angiotensin converting enzyme 2): EXP from CTD PMID:18539642
- ACKR4 (atypical chemokine receptor 4): EXP from CTD PMID:18539642
- AGTR1 (angiotensin II receptor type 1): EXP from CTD PMID:18539642
- AHR (aryl hydrocarbon receptor): EXP from CTD PMID:26593447
- ALPG (alkaline phosphatase, germ cell): EXP from CTD PMID:18539642
- APOE (apolipoprotein E): EXP from CTD PMID:22266326
- ARNT (aryl hydrocarbon receptor nuclear translocator): EXP from CTD PMID:18539642
- C12orf57 (chromosome 12 open reading frame 57): IAGP from ClinVar PMID:25741868
- CACNA1A (calcium voltage-gated channel subunit alpha1 A): IAGP from ClinVar PMID:11439943
- CC2D2A (coiled-coil and C2 domain containing 2A): IAGP from ClinVar PMID:19777577
- CCL5 (C-C motif chemokine ligand 5): IEP PMID:17924206
- CD163 (CD163 molecule): EXP from CTD PMID:18539642
- CD164 (CD164 molecule): EXP from CTD PMID:18539642
- CD226 (CD226 molecule): EXP from CTD PMID:18539642
- CD68 (CD68 molecule): EXP from CTD PMID:18539642
- CD69 (CD69 molecule): EXP from CTD PMID:18539642
- CD7 (CD7 molecule): EXP from CTD PMID:18539642
- CD82 (CD82 molecule): EXP from CTD PMID:20075392
- CD84 (CD84 molecule): EXP from CTD PMID:18539642
- CD8A (CD8 subunit alpha): EXP from CTD PMID:18539642
- CEACAM1 (CEA cell adhesion molecule 1): EXP from CTD PMID:18539642
- CEACAM5 (CEA cell adhesion molecule 5): EXP from CTD PMID:18539642
- CEACAM6 (CEA cell adhesion molecule 6): EXP from CTD PMID:18539642
- CHIA (chitinase acidic): EXP from CTD PMID:18539642
- COL13A1 (collagen type XIII alpha 1 chain): EXP from CTD PMID:18539642
- COL1A1 (collagen type I alpha 1 chain): EXP from CTD PMID:18539642
- COL1A2 (collagen type I alpha 2 chain): EXP from CTD PMID:18539642
- COL4A6 (collagen type IV alpha 6 chain): EXP from CTD PMID:18539642
- COL5A1 (collagen type V alpha 1 chain): EXP from CTD PMID:18539642
- COL5A2 (collagen type V alpha 2 chain): EXP from CTD PMID:18539642
- COL6A1 (collagen type VI alpha 1 chain): EXP from CTD PMID:18539642
- COL6A3 (collagen type VI alpha 3 chain): EXP from CTD PMID:18539642
- COL9A2 (collagen type IX alpha 2 chain): EXP from CTD PMID:18539642
- CRISP3 (cysteine rich secretory protein 3): EXP from CTD PMID:18539642
- CSF3 (colony stimulating factor 3): EXP from CTD PMID:18539642
- CSRNP3 (cysteine and serine rich nuclear protein 3): EXP from CTD PMID:18539642
- CXCL10 (C-X-C motif chemokine ligand 10): EXP from CTD PMID:18539642
- CYP1A1 (cytochrome P450 family 1 subfamily A member 1): EXP from CTD PMID:19022366
- CYP24A1 (cytochrome P450 family 24 subfamily A member 1): EXP from CTD PMID:18539642
- DHFR (dihydrofolate reductase): EXP from CTD PMID:18539642
- DIAPH2-AS1 (DIAPH2 antisense RNA 1): EXP from CTD PMID:18539642
- ECM1 (extracellular matrix protein 1): EXP from CTD PMID:18539642
- ECM2 (extracellular matrix protein 2): EXP from CTD PMID:18539642
- EFTUD2 (elongation factor Tu GTP binding domain containing 2): IEP PMID:32447180
- EMP1 (epithelial membrane protein 1): EXP from CTD PMID:18539642
- F11 (coagulation factor XI): IEP PMID:25517908
- F12 (coagulation factor XII): IEP PMID:24597288
- F13A1 (coagulation factor XIII A chain): ISO PMID:12933578
- F3 (coagulation factor III, tissue factor): ISO PMID:12579195
- FETUB (fetuin B): EXP from CTD PMID:18539642
- FGF7 (fibroblast growth factor 7): EXP from CTD PMID:18539642
- FLRT3 (fibronectin leucine rich transmembrane protein 3): EXP from CTD PMID:18539642
- FN1 (fibronectin 1): EXP from CTD PMID:18539642
- FOXRED1 (FAD dependent oxidoreductase domain containing 1): IAGP from ClinVar PMID:22200994
- FST (follistatin): EXP from CTD PMID:18539642
- GLS (glutaminase): EXP from CTD PMID:18539642
- HABP2 (hyaluronan binding protein 2): EXP from CTD PMID:18539642
- HSD17B1 (hydroxysteroid 17-beta dehydrogenase 1): EXP from CTD PMID:18539642
- IFI35 (interferon induced protein 35): EXP from CTD PMID:18539642
- IFI44 (interferon induced protein 44): EXP from CTD PMID:18539642
- IFI6 (interferon alpha inducible protein 6): EXP from CTD PMID:18539642
- IFNA10 (interferon alpha 10): EXP from CTD PMID:18539642
- IGF1 (insulin like growth factor 1): EXP from CTD PMID:18539642
- IGF2 (insulin like growth factor 2): EXP from CTD PMID:18539642
- IGF2BP1 (insulin like growth factor 2 mRNA binding protein 1): EXP from CTD PMID:35999615
- IGFBP1 (insulin like growth factor binding protein 1): EXP from CTD PMID:18539642
- IGFBP3 (insulin like growth factor binding protein 3): EXP from CTD PMID:18539642
- IGFBP6 (insulin like growth factor binding protein 6): EXP from CTD PMID:18539642
- IL11 (interleukin 11): EXP from CTD PMID:18539642
- IL12B (interleukin 12B): EXP from CTD PMID:18539642
- IL16 (interleukin 16): EXP from CTD PMID:18539642
- IL1B (interleukin 1 beta): EXP from CTD PMID:18539642
- IL20RA (interleukin 20 receptor subunit alpha): EXP from CTD PMID:18539642
- IL24 (interleukin 24): EXP from CTD PMID:18539642
- IL5RA (interleukin 5 receptor subunit alpha): EXP from CTD PMID:18539642
- IL6 (interleukin 6): EXP from CTD PMID:18539642
- IL9 (interleukin 9): EXP from CTD PMID:18539642
- INHA (inhibin subunit alpha): EXP from CTD PMID:18539642
- ITGA2 (integrin subunit alpha 2): ISO PMID:19321657
- ITGB4 (integrin subunit beta 4): EXP from CTD PMID:18539642
- ITGB6 (integrin subunit beta 6): EXP from CTD PMID:18539642
- JAK2 (Janus kinase 2): EXP from CTD PMID:17989398
- KLK10 (kallikrein related peptidase 10): EXP from CTD PMID:18539642
- LAMA4 (laminin subunit alpha 4): EXP from CTD PMID:18539642
- LGALS14 (galectin 14): EXP from CTD PMID:18539642
- LGALS3 (galectin 3): EXP from CTD PMID:18539642
- LIF (LIF interleukin 6 family cytokine): EXP from CTD PMID:18539642
- MAP2 (microtubule associated protein 2): EXP from CTD PMID:18539642
- MAPRE3 (microtubule associated protein RP/EB family member 3): EXP from CTD PMID:18539642
- MBL2 (mannose binding lectin 2): IAGP PMID:18927129
- MGAT2 (alpha-1,6-mannosyl-glycoprotein 2-beta-N-acetylglucosaminyltransferase): EXP from CTD PMID:18539642
- MGP (matrix Gla protein): EXP from CTD PMID:18539642
- MMP11 (matrix metallopeptidase 11): EXP from CTD PMID:18539642
- MMP12 (matrix metallopeptidase 12): EXP from CTD PMID:18539642
- MMP15 (matrix metallopeptidase 15): EXP from CTD PMID:18539642
- MMP19 (matrix metallopeptidase 19): EXP from CTD PMID:18539642
- MMP26 (matrix metallopeptidase 26): EXP from CTD PMID:18539642
- MMP7 (matrix metallopeptidase 7): EXP from CTD PMID:18539642
- MUC4 (mucin 4, cell surface associated): EXP from CTD PMID:18539642
- NCAM1 (neural cell adhesion molecule 1): EXP from CTD PMID:18539642
- P3H1 (prolyl 3-hydroxylase 1): IAGP from ClinVar PMID:16199547
- PAEP (progestagen associated endometrial protein): EXP from CTD PMID:18539642
- PCDHA3 (protocadherin alpha 3): EXP from CTD PMID:18539642
- PGF (placental growth factor): EXP from CTD PMID:18539642
- PRLR (prolactin receptor): EXP from CTD PMID:18539642
- PROC (protein C, inactivator of coagulation factors Va and VIIIa): IAGP from ClinVar PMID:25741868; IAGP from ClinVar PMID:28492532
- PTGIS (prostaglandin I2 synthase): EXP from CTD PMID:18539642
- PTHLH (parathyroid hormone like hormone): EXP from CTD PMID:18539642
- RBP4 (retinol binding protein 4): EXP from CTD PMID:18539642
- SDF2L1 (stromal cell derived factor 2 like 1): EXP from CTD PMID:18539642
- SERPINB3 (serpin family B member 3): EXP from CTD PMID:18539642
- SERPINB4 (serpin family B member 4): EXP from CTD PMID:18539642
- SPAG5 (sperm associated antigen 5): EXP from CTD PMID:18539642
- SST (somatostatin): EXP from CTD PMID:18539642
- TFRC (transferrin receptor): EXP from CTD PMID:18539642
- TGFB1 (transforming growth factor beta 1): EXP from CTD PMID:18539642
- TGFBI (transforming growth factor beta induced): EXP from CTD PMID:18539642
- TGFBR1 (transforming growth factor beta receptor 1): EXP from CTD PMID:18539642
- TIMP2 (TIMP metallopeptidase inhibitor 2): EXP from CTD PMID:18539642
- TIMP3 (TIMP metallopeptidase inhibitor 3): EXP from CTD PMID:18539642
- TNFSF10 (TNF superfamily member 10): EXP from CTD PMID:18539642
- TNFSF13 (TNF superfamily member 13): EXP from CTD PMID:18539642
- TNR (tenascin R): EXP from CTD PMID:18539642
- TRAF1 (TNF receptor associated factor 1): EXP from CTD PMID:18539642

Further genes annotated to more specific terms (42):
MOGS, MCPH1, CCNB3, TAB2, PKHD1, CENPH, CDK2, MTHFR, NBAS, TNFRSF1A, GPX4, MAP3K7, CREB5, IL18, CCDC68, GRK2, FOXO3, ANXA5, UBE2N, CBX3, PARG, SLC31A1, ESPN, PADI6, TBC1D24,
VWF, LCMT1, SYCP3, F2, TBCD, THBD, SALL1, PLK1, TLE6, PIBF1, DCDC2, SALL4, ASIC5, F5, CDKN1A, CXCL12, MIR105-2

Identifier: DOID:9003281
Synonyms: miscarriage; miscarriages; spontaneous abortion; tubal abortion; tubal abortions
Parent terms: is a Pregnancy Complications
Child terms with annotated genes: Threatened Abortion (1); Embryo Loss (21); Habitual Abortions (27)
